xanthophyll catabolic process
Homo sapiens, Gene Ontology annotations

The chemical reactions and pathways resulting in the breakdown of xanthophylls, oxygen-containing carotenoids.

Identifier: GO:0016124
Synonyms: xanthophyll breakdown; xanthophyll catabolism; xanthophyll degradation
Parent terms: is a carotenoid catabolic process; is a xanthophyll metabolic process
Child terms with annotated genes: lutein catabolic process (1); zeaxanthin catabolic process (1)
Aspect: biological process
Evidence codes: IEA electronic annotation; ISS sequence or structural similarity

Genes annotated directly (1):
- BCO2 (beta-carotene oxygenase 2): involved in, ISS; IEA
